# cerebellar granule cell differentiation

Organism: Danio rerio
Source: FishEnrichr library Phenotype GeneRIF Predicted zscore
Set type: genes predicted for the term from their co-expression with genes already linked to it

Genes (73):
ajuba, akt2, alcamb, amotl2a, angptl2b, bms1, cemip2, cers2b, cldn5a, col18a1a, col4a5, csad, cxadr, dag1, dlc, dld, dvl2, elavl1a, enc3, epha4a, ephb4a, ephb4b, etv4, ewsr1a, fbl,
fbn3, fgfr1a, flncb, fn1a, foxa2, frem1b, fzd2, fzd7a, fzd7b, gatm, gli2a, gli2b, gpc4, greb1, gspt1l, id1, igf2bp1, jam3b, krt8, lama1, lama5, lamb1a, lfng, mdka, mmp15b,
myh10, notch3, panx1a, pard6gb, pes1, plod1a, plxnb2a.1, ptch2, rab11a, rock2a, sae1, sdc2, sec31a, smarca4a, smo, tbx2b, vangl2, vclb, wls, wnt5b, yap1, ybx1, zeb1b
